# Reflex, Ankle, Absent

Organism: Homo sapiens
Source: Enrichr library DisGeNET
Set type: genes associated with a disease
Resource: https://www.disgenet.org

Genes (14):
ABAT, ARL6IP1, ATXN3, ATXN7, CAPN3, CHRNB2, GNE, HARS1, MYOT, PMP22, SACS, SQSTM1, TTPA, VCP
